Gene set: dephosphorylation (GO:0016311)
Species: Drosophila melanogaster
Database: FlyEnrichr library GO Biological Process GeneRIF
Set type: genes linked to the term through PubMed papers that mention both

Genes (27):
Ptp61F, sli, gnu, Fmr1, hpo, png, mus101, InR, sds22, par-1, Dd, trp, CycG, dock, wdb, Top2, cN-IIIB, Cenp-C, Pp1-87B, Mps1, Ptp69D, sav, flfl, Dscam1, E(spl)m8-HLH,
Cdk1, ninaE
